Set: EGI-1
Species: Homo sapiens
Database: Harmonizome dataset COSMIC Cell Line Gene Mutation Profiles
Set type: cell line
Association: gene-cell line associations by mutation of gene in cell line
Measurement: gene mutation by data aggregation

Genes (439):
TINAG EXO1 HLA-DPB1 AHNAK HCAR2 RASGRP3 CDH8 DPY19L4 AP4B1 ZAR1L TMEM225 TTF2 ADGRL1 UTRN PRELID3A SYNE1 ROPN1 ADCY3 UBR3 SNAPC4 ABCD2 RBM20 IGSF10 ACTN4 FMN2
DRC7 ARHGEF26 PRKAG3 AHNAK2 ZNF280A YARS1 MET ZBTB11 F10 SORCS1 CORO1B TFIP11 PLCD4 CER1 RAB26 PSMC4 AMPD1 NOTCH1 MPZL2 TMEM209 RIOX2 DSP NBPF10 MYPN ANKS1A
SLC1A5 GRM8 PDIA3 CANT1 CKAP5 ZIM2 TMC3 OR8B2 TENM1 METTL22 ATP8A2 DCHS1 TGFBR1 SORL1 RBBP6 MYOM1 PLEC HNRNPCL1 EHMT2 ACMSD PNMA8B ABTB3 GFM2 ENGASE TTLL6
ZBTB37 AKR7L SP110 MAT1A NFAT5 MYO3B STXBP3 KRT3 PCDH12 PKD1L3 TRAPPC12 ZBTB34 SPOCK3 HFM1 EIF1B NCKAP5 MAP2K3 BANK1 CERT1 NYNRIN FLG PDZRN3 ORM2 ADGRG3 TSPOAP1
USP6 CRACR2A GALNTL5 UCK1 SLC7A10 WFDC10B TAS2R10 CDK11A BFSP1 FCRL1 OR5D16 RALGAPA2 ZBTB39 MYH7 NAA25 OR4C11 CCND2 TTC28 KMT2A DYNC1H1 ALDH3B2 SECISBP2L TMEM130 NOP14 SPEF2
TBC1D2B PPRC1 GUCA1C WDFY3 ANKRD62 FAM111B PURA ASXL1 BMP10 GABRA6 POGLUT3 PRKDC ATP11A COL4A3 GRIN2A OR2M3 PCF11 FANCD2 TPTE2 F5 ITGA8 IFNA2 CYFIP2 SAMD9L MYH11
OR4A15 ZNF624 MMP17 VIPAS39 FAM204A CUTC RAB11FIP5 SLC71A2 WDR19 ALDH1L1 CENPE GGNBP2 KRT17 CTSO MGRN1 ZNF780B SPATA31A6 ADAMTS18 SGO2 CFAP58 NINL TENM4 GPX8 PCDHGB1 FCGR1A
OR2AK2 BCCIP DUSP8 DYSF ARCN1 SLC25A11 MSMO1 GDPD3 CDRT15L2 TP53 TRPV4 NAPEPLD GRB10 PLCG2 SLC2A9 PPEF1 PREPL TEKTL1 NHLRC1 SYTL2 ADD1 BRIP1 ZNF106 EIF5 DNAJA2
ADPGK ZNF616 TUBGCP3 SMPD1 CEP85L HNF4A CSMD3 CGGBP1 FES COPS4 CHL1 ZMAT5 RANBP2 TRPM8 PHTF2 MYH2 LRRC8E WBP2NL ZNF552 FBXO3 PPP1R1B PLEKHA5 MGAT5B ESYT1 DDI2
CCDC88C TTLL4 KIF1A HOOK2 TONSL BOP1 ZNF845 BLTP1 FAT1 EXOSC3 AIFM3 MSH3 ASXL2 PMP2 SRP14 SPTBN4 ELL3 KLF6 ROBO2 ETV7 SLC5A6 PDGFRA SEC24C DGKA TM6SF2
SOHLH2 MAN2B2 GBX2 CRTC2 SPMAP2 ZBTB7A CD300C DOK7 PGBD1 CDK11B PLEKHH2 TMEM39B DNAH6 SLC2A12 ADGRA1 H2BW2 SORCS3 MACF1 ZNF17 KLHL20 ELOA3DP ARHGAP18 ARHGEF17 CEP152 PTPRG
OR2M2 TTN DAGLA SLC12A1 CACNA1B EDNRA GTF2E1 NUP205 CEMIP CLEC1B CUBN ATM ACVR1B ITPR3 NLRP5 RGS9 GLDC GOLGA8F WASHC5 SDK1 DMXL1 LONP2 CIMAP1C COL1A2 ZNF133
SFSWAP GALNT18 SEPTIN1 CSMD1 KIF5C RAP1GAP2 PNISR JARID2 BIRC6 SLC5A7 CAD WDR72 PLA2G4A CACNG8 RNF213 EPOR GHR CHRNB3 CDADC1 ATP11B OSBPL5 CD163 DYNC1I2 CCR1 ELMOD3
RAG2 CDH6 SAV1 C1GALT1C1 TLR8 PCNT LRRK2 PCDHA8 CNTN2 CADM3 MARCHF10 SLC38A4 GRIN2C SLC37A4 CCNT2 ARHGEF18 TNS1 CCDC86 TMC1 UBAC1 SMARCD3 HDDC2 IMMP2L KRTAP4-9 DIAPH2
ANXA7 HLA-B POP1 DNAH9 IKZF3 SYNPO CDH9 TUBB KDM5B FCN1 SYCP2 AOC3 EP300 CPXM1 TRPM2 URGCP DCC HSP90AB1 SULF1 CATSPERT HYDIN FRAS1 KRAS NHS LRPPRC
RFLNB SLC6A2 COL15A1 LHCGR ADGB DISP3 ARHGAP30 RABL2A UNC13C SOWAHC CTSK PRIM1 HSPA12A CAND2 PCLO OR2L1P EGFLAM MARVELD3 PEG3 VPS13A ZNF202 CEP131 OR2K2 TMPRSS11A CHST4
CARS2 SLC23A2 TFRC CEACAM1 POLE2 EPHB1 HAS1 TRIM3 ERC2 LIMCH1 PROKR1 NFATC4 LY6K OSBPL3 HABP2 LRRC75A TMEM135 LCT OR6M1 SYT9 WDFY4 ANO2 ZBTB41 LRRC3 FRMD3
BPTF WNK1 ACVR2A ITGAM DUOX2 CHTF8 PCGF5 SLCO4C1 OR5T1 TOR3A KIAA1328 RIMS2 DIP2B ADGRD1
